Organism: Rattus norvegicus
Source: Rat Genome Database disease ontology annotations
Evidence codes: ISO sequence orthology

Genes annotated directly (1):
- Krt6c (keratin 6c): ISO from OMIM; ISO from ClinVar PMID:21801157

Disease: focal or diffuse nonepidermolytic palmoplantar keratoderma
A nonepidermolytic palmoplantar keratoderma characterized by focal or diffuse palmoplantar keratodermas with minor or absent nail changes that has material basis in heterozygous mutation in the KRT6C gene on chromosome 12q13.13.
Identifier: DOID:0111710
Synonyms: autosomal dominant focal non-epidermolytic palmoplantar keratoderma with plantar blistering; PPKNEFD
Parent terms: is a nonepidermolytic palmoplantar keratoderma; is a autosomal dominant disease
